Relations of Homo sapiens SLCO3A1 in curated interaction databases, through Pathway Commons

SLCO3A1 interacts with AQP6 (IntAct/BioGRID) [PMID 32296183]; C4orf3 (IntAct/BioGRID) [PMID 32296183]; EGFR (BioGRID) [PMID 28065597]; GOLM1 (IntAct/BioGRID) [PMID 32296183]; KRAS (BioGRID) [PMID 34079125]; NHERF1 (HPRD) [PMID 15553237]; NHERF2 (HPRD) [PMID 15553237]; NHERF4 (HPRD) [PMID 15553237]; RAC1 (BioGRID) [PMID 31871319]; RAC2 (BioGRID) [PMID 31871319]; RHOA (BioGRID) [PMID 31871319]; RHOF (BioGRID) [PMID 31871319]; RHOG (BioGRID) [PMID 31871319]; RHOJ (BioGRID) [PMID 31871319]; TRARG1 (BioGRID) [PMID 32296183]; TRIM25 (BioGRID) [PMID 29117863].